Organism: Bos taurus
Source: Gene Ontology annotations
Aspect: molecular function
Evidence codes: IEA electronic annotation

Genes annotated directly (2):
- OR6A2: enables, IEA
- OR51E2: enables, IEA

GO term: G protein-coupled olfactory receptor activity
Combining with an odorant and transmitting the signal across the membrane by activating an associated G-protein; promotes the exchange of GDP for GTP on the alpha subunit of a heterotrimeric G-protein complex.
Identifier: GO:0038022
Synonyms: G-protein coupled odorant receptor activity; G-protein coupled olfactory receptor activity; olfactory receptor activity, G-protein coupled
Parent terms: is a G protein-coupled receptor activity; is a olfactory receptor activity
